Compound: SMG1i
Species: Homo sapiens
Database: Probes & Drugs

Targets (8):
- CDK1 (cyclin dependent kinase 1): biochemical pActivity 4.5
- CDK2 (cyclin dependent kinase 2): biochemical pActivity 5.15
- GSK3A (glycogen synthase kinase 3 alpha): biochemical pActivity 6.58
- GSK3B (glycogen synthase kinase 3 beta): biochemical pActivity 6.48
- MTOR (mechanistic target of rapamycin kinase): inhibitor; biochemical pActivity 7.3
- PIK3CA (phosphatidylinositol-4,5-bisphosphate 3-kinase catalytic subunit alpha): inhibitor; biochemical pActivity 7.04
- PIK3CG (phosphatidylinositol-4,5-bisphosphate 3-kinase catalytic subunit gamma): inhibitor; biochemical pActivity 7.22
- SMG1 (SMG1 nonsense mediated mRNA decay associated PI3K related kinase): inhibitor; biochemical pActivity 9.96; cellular pActivity 8.54
